Regulator: mmu-miR-34a-5p
Species: Mus musculus
Database: RegNetwork

Targets (646):
2510009E07Rik, 4933409K07Rik, 5730455P16Rik, A130010J15Rik, Abcc5, Abcf3, Abl2, Abr, Abtb3, Acaa2, Acbd3, Acsl1, Acsl4, Actb, Actl6a, Actr1a, Adam12, Adam22, Adcy1, Add2, Adgrg2, Adipor2, Adm, Aff4, Ago4,
Ahcyl2, Ahsa2, Akap6, Akna, Aldoa, Amer1, Ank2, Ank3, Ankrd28, Ankrd29, Ankrd52, Anp32a, Aox1, Ap2a2, Ap2s1, Aph1a, Aplp1, Aqp5, Arf3, Arhgap1, Arhgap26, Arhgap36, Arhgap39, Arhgap4, Arhgef10l,
Arhgef40, Arid1a, Arid4a, Arid4b, Arl15, Arrb1, As3mt, Asb1, Asic2, Atg4b, Atg9a, Atmin, Atp13a1, Atp6v1f, Atp6v1h, Atxn7, Atxn7l3, Axl, B3gat3, B4galt2, B4galt4, Bax, Baz2a, BC018242, BC037034,
BC048502, Bcl11b, Bcl2, Bcl6, Bdnf, Bgn, Bpifb6, Brpf3, Bzw2, C1ql3, C1qtnf7, Ca7, Cacna1e, Cacnb3, Calca, Calcr, Camta1, Cant1, Capn6, Carmil1, Casp2, Ccdc50, Ccnd1, Ccne2, Cd79a,
Cdc25a, Celf2, Celf3, Celf6, Cep15, Cers6, Cfap119, Cga, Chl1, Chmp7, Clcn3, Clip3, Clock, Cnot4, Cntn2, Cntnap1, Cntnap2, Col12a1, Cops4, Cops7b, Coro1b, Coro1c, Cpeb3, Cplx2, Crebrf,
Creld1, Crhr1, Crtc1, Csf1r, Csmd3, Csnk1g1, Csnk1g3, Cstdc2, Ctdsp2, Ctnnd1, Ctnnd2, Cuedc1, Cxcl17, Cyb5rl, Cycs, Daam1, Dab2ip, Dbc1, Dcaf7, Dcp1a, Dcx, Ddi1, Ddost, Ddx17, Ddx39b,
Dennd5a, Dgkb, Dgkz, Dixdc1, Dll1, Dmrtc1a, Dmrtc1b, Dmrtc2, Dmwd, Dnm1l, Dnmbp, Dok2, Dpp3, Dpysl4, Dtl, Dvl2, E2f3, E2f5, Ebp, Edf1, Edil3, Edn1, Edn2, Eea1, Eef2k,
Efnb1, Efnb3, Ehmt2, Ei24, Ell2, Elmod1, Elovl7, Eml5, Eng, Eno3, Eogt, Eomes, Epx, Erc1, Ergic1, Erlin1, Esrra, Etl4, Evi5l, F2rl2, Fam107a, Fam167a, Fam76a, Fat3, Fbln5,
Fbxo10, Fbxo30, Fbxo4, Fbxo41, Fbxo9, Fcgr2b, Fez2, Fgd6, Fggy, Fhod3, Fkbp1b, Fndc3b, Fndc8, Fos, Foxg1, Foxj2, Foxn2, Foxp1, Foxp2, Foxp3, Frmd4a, Fut8, Fut9, Gabpb2, Gabra3,
Galnt7, Gas1, Gas5, Gdap1l1, Gfm2, Gigyf1, Gkn1, Glce, Gltp, Gm5142, Gmfb, Gmnc, Gnao1, Gnaq, Gnas, Golph3l, Gpr101, Gpr158, Gpr22, Gpr85, Gprc5d, Grem2, Grin2b, Grk6, Grm7,
Gsg1l, Gucy1b1, H6pd, Hcn3, Hdac6, Hexa, Hk1, Hmx3, Hnf4a, Hnrnpul2, Hook3, Hsd17b8, Htr2c, Hycc2, Igf2, Igfbp3, Igsf9, Il16, Ilf3, Ing5, Inhbb, Inpp5k, Insyn2b, Invs, Iqgap3,
Irf2bp1, Itch, Itk, Itsn1, Jade2, Jag1, Jakmip1, Jmjd1c, Jph4, Kcnd3, Kcne5, Kcng1, Kcnh1, Kcnh2, Kcnj2, Kcnk3, Kitl, Klf4, Klhdc8a, Kmt2a, Ldb2, Ldha, Lef1, Letmd1, Lgi1,
Lgr4, Lhfpl4, Lhx4, Limd2, Lin28a, Lman1, Lman2l, Lonrf1, Lonrf3, Loxl3, Lrrc28, Lzts3, Map1a, Map2k1, Map2k3, Mapk8ip1, Marchf9, Marcksl1, Matn2, Maz, Mb21d2, Mcrip2, Mecp2, Met, Metap1,
Mex3c, Mgat4a, Mgat5b, Mims1, Mindy2, Mll2, Mllt3, Mmadhc, Mpp2, Mras, Mta2, Mtcp1, Mtmr4, Mtus1, Muc1, Mxi1, Mycn, Myh9, Myo1c, Myrip, N28178, Naa50, Nav1, Nav3, Nceh1,
Ndrg1, Ndst1, Nectin1, Nedd4l, Nedd8, Nemf, Neto1, Neurod2, Nf1, Nfe2l1, Nme6, Nono, Nos1, Notch1, Notch2, Nova1, Nppa, Nr1d1, Nrep, Nrip3, Nrn1, Nrxn2, Nsd1, Nsd3, Ntn1,
Ntrk3, Nudt13, Numbl, Oma1, Onecut2, Or13e8, Ormdl3, Osgin2, Otx1, Oxsr1, P2ry2, Pacs1, Pafah1b2, Palm3, Pan3, Pclo, Pcm1, Pdgfra, Pea15a, Peg10, Pgap4, Pgm2, Phf19, Pigb, Pip4p1,
Pip4p2, Pir, Pitpnc1, Pkia, Pkp4, Pla2g10, Plaat1, Plcg1, Plekhg3, Plekhm1, Plod1, Pnoc, Pofut1, Polq, Pou3f3, Ppargc1b, Ppfia1, Ppp1cc, Ppp1r10, Ppp1r11, Ppp1r14d, Ppp1r16b, Ppp1r1c, Ppp2r3a, Ppp2r5a,
Ppp4r2, Prkacb, Prkcb, Prkd1, Prl2a1, Prm1, Prom1, Prrg3, Prss40, Prss50, Psd4, Ptbp3, Ptms, Ptpn1, Ptpn12, Ptpn2, Ptpn4, Pyroxd2, Rab11fip1, Rab19, Rab43, Rad54l2, Rad9a, Rag1, Ralgds,
Ralgps2, Raly, Rap1gds1, Rarb, Rarg, Rassf8, Rcan3, Rdh11, Rell2, Reln, Rgs17, Ric8b, Rin3, Rnf4, Rnf44, Rnf5, Rnpepl1, Rock1, Rpp30, Rps6ka4, Rps6kl1, Rragc, Rragd, Rras, Rrp12,
Rtf1, Rtn2, Rtn4rl1, Sack1h, Sar1a, Satb2, Sbk1, Sclt1, Scmh1, Scml2, Scn1a, Scn1b, Scn2a, Scn2b, Scn3a, Sdhc, Sec16a, Sema4b, Sema4c, Sema4f, Septin3, Serpine1, Serpinf2, Sfmbt2, Sgpp1,
Sgsm2, Shank3, Shkbp1, Sidt1, Sidt2, Sirt1, Slc12a2, Slc24a4, Slc25a27, Slc27a4, Slc2a13, Slc30a3, Slc35g2, Slc37a3, Slc38a5, Slc44a2, Slc4a3, Slc4a7, Slc4a8, Slc6a17, Slc7a11, Slc7a2, Slc8a1, Slco3a1, Snap25,
Snx12, Snx15, Snx30, Sox12, Sox6, Sp2, Spata6l, Spcs2, Speer4d, Speg, Spout1, Spr, Sptbn4, Srgap3, Srpra, Srrm2, Ssx2ip, St18, Stac2, Stc1, Stk35, Stk38l, Strn3, Stx17, Suds3,
Svop, Swt1, Synj1, Syt1, Syt4, Syvn1, Taf5, Tanc2, Tasp1, Tbc1d25, Tbc1d30, Tbl1xr1, Tbp, Tcf12, Terf2, Tfdp2, Tfrc, Tgfbr3, Tgif2, Tgm1, Thap2, Thumpd1, Timd4, Timp1, Tlcd1,
Tln1, Tm9sf3, Tmcc3, Tmed8, Tmem134, Tmem150b, Tmem164, Tmem176a, Tmem184b, Tmem231, Tmem255a, Tmem40, Tnrc6b, Tob2, Tpd52, Treml2, Triap1, Trim11, Tsc1, Tsen54, Tslp, Tspyl1, Ttc19, Ttc28, Ttll3,
Ube2l3, Ube2u, Ubp1, Ucn2, Uhrf2, Umod, Unk, Usf1, Usp31, Usp37, Vamp2, Vat1, Vcl, Vcp, Vegfa, Vegfb, Vegfd, Vwa3b, Vwa5b2, Wasf1, Wdr6, Wipi1, Wnt1, Wscd2, Wwox,
Yy1, Zbtb39, Zc3h4, Zc3h7b, Zcchc17, Zcchc7, Zdhhc16, Zdhhc17, Zer1, Zfhx4, Zfp207, Zfp281, Zfp282, Zfp36, Zfp512, Zfp532, Zfp553, Zfp593, Zfp644, Zfp704, Zmym4
